microRNA set: cellular chemical homeostasis
Species: Mus musculus
Database: miEAA, miRPathDB GO Biological process mature

microRNAs (8):
- mmu-miR-151-3p
- mmu-miR-3073a-3p
- mmu-miR-3074-1-3p
- mmu-miR-378b
- mmu-miR-463-3p
- mmu-miR-466b-5p
- mmu-miR-466c-5p
- mmu-miR-466o-5p
